regulation of cellular respiration
Arabidopsis thaliana, Gene Ontology annotations

Any process that modulates the frequency, rate or extent of cellular respiration, the enzymatic release of energy from organic compounds.

Identifier: GO:0043457
Parent terms: is a regulation of generation of precursor metabolites and energy
Regulates: regulates cellular respiration
Aspect: biological process
Evidence codes: IMP mutant phenotype

Genes annotated directly (1):
- GRP2 (glycine rich protein 2): involved in, IMP PMID:17376161
